Organism: Rattus norvegicus
Source: miEAA, miRWalk GO mature

microRNAs (7):
rno-miR-1-3p, rno-miR-124-3p, rno-miR-144-3p, rno-miR-15b-5p, rno-miR-16-5p, rno-miR-18a-5p, rno-miR-290

microRNA set: GO0032868 response to insulin stimulus
